Organism: Homo sapiens
Source: Human Phenotype Ontology gene annotations

Genes with this phenotype in their diseases (4):
- FRAS1 (Fraser extracellular matrix complex subunit 1): Fraser syndrome 1 (OMIM:219000)
- HAAO (3-hydroxyanthranilate 3,4-dioxygenase): vertebral, cardiac, renal, and limb defects syndrome 1 (OMIM:617660, 1/2)
- AMER1 (APC membrane recruitment protein 1): osteopathia striata with cranial sclerosis (OMIM:300373)
- MT-CYB (mitochondrially encoded cytochrome b): Histiocytoid cardiomyopathy (ORPHA:137675, very rare)

Phenotype: Laryngeal web
A membrane-like structure that extends across the laryngeal lumen close to the level of the vocal cords.
Identifier: HP:0005950
Synonyms: Laryngeal webs; Partial laryngeal atresia
Parent terms: is a Abnormal larynx morphology
